Disease: epidermolysis bullosa simplex with muscular dystrophy
Species: Homo sapiens
Database: Alliance of Genome Resources disease annotations
Description: An syndrome characterized by early childhood onset of progressive muscular dystrophy and blistering skin changes and that has material basis in homozygous or compound heterozygous mutation in the PLEC gene on chromosome 8q24.
Identifier: DOID:0090017
Synonyms: EBS5B; EBSMD; epidermolysis bullosa simplex 5B with muscular dystrophy; epidermolysis bullosa simplex and limb-girdle muscular dystrophy; limb-girdle muscular dystrophy with epidermolysis bullosa simplex; MD-EBS
Parent terms: is a autosomal recessive disease; is a limb-girdle muscular dystrophy; is a syndrome; is a epidermolysis bullosa simplex
Evidence codes: IAGP association of genotype and phenotype; IEA electronic annotation

Associated genes (1):
- PLEC (plectin): implicated via orthology, IEA based on Plec (Mmu) | implicated, IAGP
